# sorbitol-6-phosphate 2-dehydrogenase activity

Organism: Escherichia coli K-12
Source: Gene Ontology annotations
Aspect: molecular function
Evidence codes: IDA direct assay; IEA electronic annotation

Catalysis of the reaction: D-sorbitol 6-phosphate + NAD+ = D-fructose 6-phosphate + NADH + H+.

Genes annotated directly (1):
- srlD (sorbitol-6-phosphate 2-dehydrogenase): enables, IDA PMID:6384188; IEA

Identifier: GO:0009010
Parent terms: is a oxidoreductase activity, acting on the CH-OH group of donors, NAD or NADP as acceptor
